FSBP
Homo sapiens, miEAA, miRTarBase mature

microRNAs (3):
hsa-miR-3144-3p hsa-miR-4777-3p hsa-miR-935
